Organism: Homo sapiens
Source: GTRD 20.06 (part 2 of 16)
Method: at least one ChIP-seq meta-cluster of the factor in the promoter, -1000 to +100 bp from the transcription start site

Bound genes, continued:
LMO7-AS1, TMEM63C, LINC01116, PCDH1, STK40, ENSG00000243024, AL137246.2, ENSG00000281676, SPIRE2, AC108865.1, IPO11, KIFC2, LINC01638, AC074044.1, UTP25, RNU6-1240P, ENSG00000273066, ENSG00000244743, MTCO1P9, ENSG00000260350, RAC1, CIBAR1, RPS2P20, LOC100287355, AC105429.1,
TSKS, SNTB1-AS2, RPL18AP16, ENSG00000254233, ENSG00000277493, UFM1, GPT, ENSG00000249359, RNU6-552P, SMPDL3A, MAPK8IP3, CLN8-AS1, AP1G2, MICAL2, RBM41, ICAM4, AL390774.2, PTPN5, APOL1, RNA5SP160, ENSG00000228426, MAGI1-IT1, SMPDL3B, ENSG00000279017, TJAP1,
PCAT18, NDC80, SSB, RAB20, LINC00051, CDKN2B, TRAJ6, AL096828.3, MGA, RNU6-927P, DYNC2LI1, ENSG00000259924, LINC00301, PRICKLE2-AS1, LOC101927769, ENSG00000215871, GPNMB, SHC2, RAB3D, PI4KA, ENSG00000249593, ETV7, AC004918.1, AC091564.2, POLG-DT,
TIMELESS, PROSER2, XYLT2, CYP4F32P, TTLL9, FOSL2-AS1, RGSL1, AC064807.3, LINC02293, ENSG00000267526, RPL18P11, HMGXB4, LIN7B, MIR580, ENSG00000259943, AC022511.1, ENSG00000231909, LSMEM2, SRGAP3, NAV3, AC008537.4, USP20, ENSG00000259349, RTKN, CCDC97,
AP001029.1, LINC01821, GAS1RR, RNU6-845P, AC096711.2, ITPK1, TRAF4, TGFB2-OT1, FAM170B-AS1, LOC124900383, AC007879.1, AC009159.2, MT1H, LOC124906189, RASGRF2, AC073517.1, AL109837.2, ENSG00000227224, MAGI1, FAM3B, ENSG00000256594, ENSG00000253822, PXN, LAMA2, STAMBPL1,
ENSG00000278881, ENSG00000231920, HOXA6, MBD6, MIR548H2, UGT1A9, ENSG00000254064, LINC02550, LINC01446, SNRPA1, AC008522.1, ENSG00000266236, MIR7856, AL596244.1, AC064805.1, AP001107.2, WASL-DT, ENSG00000237947, XDH, DDHD1, ENSG00000276771, POLE, VGLL2, EXOC3L1, COX8CP1,
SPHAR, RNA5SP105, RN7SL338P, RNU6-744P, MSC-AS1, ACBD5, CXCL3, ENSG00000230756, SEMA4D, ENSG00000259675, DERL2, AK4, DAPL1, RPL21P128, ENSG00000180015, LIX1L, AL158071.4, SGSM1, RPL9, ENSG00000213730, AC023794.5, APAF1, RTN4RL2, AP1M1, ENSG00000226355,
ENSG00000279859, LINC03062, LOC101927708, ENSG00000215734, IL11RA, AC010894.3, COP1P1, RN7SL594P, UBALD1, NOL7, AL592146.1, RUSF1-DT, AC108676.1, IVD, TTC28-AS1, CREBL2, ANKRD19P, RAB15, NUP133, HAVCR1P2, AC022306.2, RNA5SP291, AC008750.4, H2BC1, SCN3B,
TRPM2, AJM1, ENSG00000254974, AXIN1, ENSG00000268744, ZFP41, ENSG00000220370, MRPS30, ENSG00000235810, ENSG00000277072, AC005920.4, TXNDC9, EIF2AK3-AS1, ENSG00000226239, MIR5698, NECTIN2P1, ENSG00000279789, ENSG00000198738, GLUD1P3, NDUFB2-AS1, LRRC74A, FHIP1A-DT, ENSG00000269896, CXCL14, IGKV6D-41,
ENSG00000126861, ENSG00000226055, C6orf62, ENSG00000228685, ARL17A, ENSG00000279113, SALL4P4, AIM2, ENSG00000224888, ENSG00000236493, RPS15AP11, AC003102.1, PPP1R2, UNC79, ENSG00000258658, RNU1-62P, ENSG00000188086, HSPA14, AC127521.1, AGTPBP1, RPAP2, AL049870.3, KDM5A, ZPBP2, FMNL3,
ENSG00000254320, KCNG4, AL365295.1, AL133163.2, GPR12, MIR26A1, IFIT2, ENSG00000232917, KRT23, AC009163.4, SYP, LYPD3, DUXAP11, RPL35P9, CDC37L1, VCP, ENSG00000279817, KLHDC3, RSPH10B2, TBXT, ENSG00000261147, AC027277.1, PGAP1, NDUFA9, VTN,
ENSG00000176243, ZDHHC8BP, RNU7-56P, RNA5SP492, DYNC1LI2, RASSF6, ARNT, ATXN7L2, GPS2P2, SLC9C2, CYP4F36P, ENSG00000255790, UTP14C, LCDR, LINC01634, HEY2-AS1, ENSG00000196433, LOC101928230, ENSG00000250642, ENSG00000219274, ENSG00000269179, MIR4695, ENSG00000279114, AC096708.2, RPL36AP34,
AC012508.1, TTYH1, KDM1B, ENSG00000259054, ENSG00000234614, CASC17, SND1, CLPX, KYNU, RPS2P42, DDX3X, RBBP8NL, USP17L24, ENSG00000234871, ENSG00000223539, HAPLN3, AC002558.2, AL645608.8, AC091133.3, VPS50, GPR42, MIR6819, AC021231.1, ENSG00000229119, OSGEPL1-AS1,
GLP1R, FAM89B, ALG13, KRT18P51, COLQ, ENSG00000273255, ENSG00000280755, PTGES3L, KRTAP12-5P, AP001469.3, ENSG00000254673, AC011726.3, OR52J3, LOC100288590, GAU1, AC048383.1, OR6R1P, LRRC23, ENSG00000255669, MIR941-1, UCK1, ENSG00000255159, AL583722.1, MIR150, ENSG00000237073,
ENSG00000260488, AC002064.2, TMEM68, ENSG00000279707, RPL27P8, RNU6-75P, SLC44A3-AS1, ENSG00000258754, RN7SL623P, SULT1E1, G2E3, ENSG00000272661, AL136038.2, RN7SKP34, SCN7A, ENSG00000216781, MIR3165, SAXO5, CNOT4, OPHN1, WDR97, CHST14, RUVBL2, OTUD6B, ENSG00000171570,
TPSD1, CCDC69, MIR3622B, AC024581.1, SATB2, AC005828.4, AC011731.1, ENSG00000124593, KDM7A, GGPS1, ENSG00000231160, FAM78B, USH1G, LOC102724849, PGD, ENSG00000263787, IGHVIII-2-1, UBBP4, LOC105372209, TAC1, AC018511.2, RNU6-1144P, CTRB2, CRYZL1, SLC23A2,
CASP9, AC068768.1, LINC01396, RNU6-235P, NAMPTP3, F13B, AC008592.4, SPART, AC067945.2, NSMCE2, CPNE4, AL391421.1, ENSG00000233902, ENSG00000239659, RPS7P5, CLEC5A, ENSG00000108516, AL162734.1, SPPL2C, AC015802.4, UBXN2A, AC018653.1, CDC6, MIR449A, ENSG00000233405,
RGS20, ENSG00000278868, ENSG00000278421, ENSG00000266188, MIRLET7I, RNU6-2, XG, EMBP1, SERPINA12, ENSG00000225173, FAM163B, MIR548AY, SGCZ, ENSG00000241102, UXT-AS1, ACOT12, ENSG00000256742, DNAI3, CES4A, RPL21P49, ENSG00000281192, RNU6-599P, LRP12, RN7SL301P, AC069503.1,
GNA14-AS1, CCDC86, ENSG00000224260, MFAP2, BRI3, ENSG00000248895, F11-AS1, ECHDC1, MOSMO, CCDC148-AS1, RNA5SP71, MAOB, AL356441.1, DEFA4, DIP2A-IT1, SMAD6, SLC6A6, BX322557.1, AL603840.1, ENSG00000267827, RN7SL164P, PITRM1, ESAM, ENSG00000233952, NLGN1,
AL133240.1, EVI2A, SNU13, ENSG00000234575, ENSG00000234695, FAM53B, CD63-AS1, ENSG00000257520, CCNB3, HERC6, MT-CO2, ENSG00000267741, CDH15, ENSG00000279814, FIP1L1, AC015912.3, LINC01871, FLJ42393, OR1K1, AC027575.2, ERLIN1, DSP-AS1, LOC101929577, ACTN3, ELAVL4,
ENSG00000259845, AC011997.1, SUN3, CCL24, ENSG00000234961, ENSG00000259784, ENSG00000230022, AC116366.1, SBF2, SGCD, ENSG00000224222, ENSG00000266988, TBC1D16, N4BP1, AL592071.1, TMPRSS9, MIR4507, GCSH, TMSB10, GTF2IRD1, INO80, ENSG00000259068, AL096701.3, CFAP97, ENSG00000269181,
LMBRD2, ENSG00000275231, ENSG00000280082, LINC01602, GSG1L, ENSG00000269274, MAPK1, ENSG00000249692, RN7SKP66, IGF2BP3, GALNT9, ST3GAL2, COPA, AC079384.1, ENSG00000234569, AQP4-AS1, ENSG00000257648, ENSG00000259232, FOXK1, SLC25A37, SERPINA7, REL-DT, CEP41, SPDYA, ENSG00000246982,
AC007879.4, RN7SL518P, ENSG00000262855, ZNF34, MIR1206, RNU6-895P, ENSG00000169253, HERC2, ENSG00000274922, RNF4, MYLK4, ENSG00000260837, RNA5SP267, NFXL1, ENSG00000280222, PAX8-AS1, ENSG00000267628, ZNF891, PKNOX1, TMEM150B, LOC100420424, ENSG00000280106, SDCBP2, AC131934.1, CD37,
ENSG00000136315, LACRT, NPEPPS, ENSG00000217159, SNORA16A, PRDM8-AS1, ENSG00000235285, LOC101927259, IFT20, MALL, MRPS7, LINC01298, ENSG00000217488, RPSAP17, PRR12, HOMEZ, ENSG00000258605, SNORD96B, AC019294.3, GABARAPL3, KRT7-AS, FZD4, TGFB1, CEACAM7, ENSG00000283586,
HMGB3P15, ENSG00000232739, ABCB9, ARL10, ALKBH3-AS1, SNHG10, RNA5SP138, ENSG00000183055, AL691432.2, CA10, ENSG00000271222, PMCHL2, ERH, MATN2, ENSG00000211678, ARHGAP28, ENSG00000235967, MINDY4, LRP1, MANBA, LPP, ENSG00000228816, FLRT3, LNPEP, MMS22L,
PARP15, ENSG00000283553, RNU7-175P, NIM1K, MIR4742, GCC2-AS1, LOC105375888, DARS1, ENSG00000258072, ENSG00000250698, BTN3A1, ENSG00000278050, RPS3AP54, ENSG00000233008, KRTAP2-4, AC243829.2, ENSG00000201827, RAB33B-AS1, FKBP1B, ENSG00000250921, AC093802.2, AC090286.1, DCTPP1, AC116609.2, TGFBR2,
JPH4, TTC3, RN7SL319P, AC104777.1, RAP1GDS1, CHRNA4, C19orf67, TXN, TPT1P5, ENSG00000266943, RNU6-608P, C1GALT1, ENSG00000182912, ENSG00000259577, NICN1, ENSG00000279452, PROX1-AS1, DNAJC5B, LMO4, HEMK1, ENSG00000234267, FBXW10, AC091544.2, LINC02281, UBE2V2P4,
ENSG00000271253, FAM167B, EOLA2-DT, ENSG00000277142, OVCH2, MT-TL1, ACTL6A, ZNF429, ENSG00000220483, OAT, PCDHGA12, AP002433.1, ENSG00000184012, CDC42EP1, PNN, CNOT8, ENSG00000242992, KCNJ11, AMER1, BRD3, PLSCR5-AS1, ENSG00000254779, PYGL, NPFF, CHD4,
RAB9B, AC067817.2, AC105398.1, PRKD2, ENSG00000267333, ST8SIA6-AS1, ANGPTL2, ENSG00000249888, ENSG00000249898, SLC25A5, FRA10AC1, CACNG4, ENSG00000253861, ZYG11B, SLC30A1, RPS15AP34, ZNF41, PDE6B, ZNF677, ENSG00000261886, ENSG00000235911, ENSG00000250448, L1CAM, VMP1, UGT2B4,
OS9, AC004160.1, JADE2, ENSG00000236790, MIR6747, RNA5SP127, ENSG00000255280, ENSG00000270513, ENSG00000260012, PPP1R16A, OR13C1P, ENSG00000201592, SLCO3A1, AL132711.1, BCAR1P1, ENSG00000250115, PSME3, ENSG00000214659, ANKRD20A5P, BNIP3P24, AC092468.1, SNORD4B, ENSG00000252580, ENSG00000281602, NECTIN1,
ENSG00000271600, ENSG00000258773, VIM, BARHL2, MIR4487, LOC613206, AC104187.1, RNU6-648P, NOL6, ENSG00000250613, ENSG00000233460, ABCC9, MIR6815, SCN1B, DNAJB12, LOC105371129, RAP2C, MIR3928, ENSG00000250705, KRT19P2, ZNF513, AL360270.3, ENSG00000224448, LOC105372705, EED,
RAB39B, FUNDC2, AC135048.2, RN7SL307P, FLJ16779, ENSG00000239926, RGS5, DCAKD, MIR4297, ZMYND11, ZNF649, TMEM9, SYDE1, COMMD2, AC112512.1, AP001116.1, ENSG00000248807, PEX12, ENSG00000251234, CDKN1A, ENSG00000279181, AC092755.1, LINC00426, ID2-AS1, ENSG00000251680,
IGLV1-36, CCR4, DDX42, PNMA8C, LOC100129215, LOC107985122, UBE2I, PCDH15, BASP1, CILP2, MED29, AL353658.2, THEMIS2, LINC00448, ADCY8, AC092295.1, PALMD, RNVU1-15, SART1, ZNF721, AC100775.1, TRPM6, MT1G, AC006058.1, NKX2-4,
KCNIP2-AS1, AP001033.2, REEP1, ENSG00000270766, MRPS18C, HILPDA, LOC124900346, FUBP1, RNA5SP215, LINC01800, RNU6-1322P, LIFR-AS1, CSF2RB, LOC107985532, CCDC195, AC116616.1, AC012073.1, MRM2, AL606970.2, ZNF560, NUP107, SH2D7, ENSG00000280331, CCDC12, ENSG00000231381,
ENSG00000256157, AC091059.1, ENSG00000232786, ZNF84-DT, MRPL57, GASK1B, AL391261.2, ENSG00000228292, MTND6P21, AL391834.1, AC023825.2, ABCC10, LOC101927572, GLUD2, VPS51P11, AC102941.1, KIRREL3, SYNGR4, ENSG00000274864, ENSG00000250398, BEX3, ENSG00000279164, COPB2-DT, GALNT7-DT, AC023481.1,
QPRT, SVOPL, ENSG00000253541, SLC39A9, ENSG00000278893, RPL29P1, RPS13P8, MIR1183, WDR75, ENSG00000218772, ENSG00000240291, RNU6-960P, ENSG00000231150, BX072579.1, AC010487.3, GRAMD1A, CABIN1, ENTPD6, ZFPM2, SNHG26, SAXO2, ENSG00000229717, HADH, AC011462.3, PYCARD-AS1,
MIR378D2HG, ENSG00000218574, ENSG00000234946, FPGS, ENSG00000260685, RNU1-134P, ENSG00000251455, TMED9, LINC02496, TMC5, MIR4432HG, TMEM190, KAT6A, FA2H, RNU6-469P, ZG16, COP1, ENSG00000236200, LLPH-DT, ACRBP, CCN5, HAAO, AC006547.2, CXorf58, LRRN4CL,
ENSG00000279011, UHRF1, EIF3A, PAFAH1B1, CSNK2B, LINC01787, LOC101929470, AC004803.1, ENSG00000236779, METTL14-DT, LSM14A, LINC01627, RBM39P1, SNRNP48, AP000697.1, ANXA11, PRSS46P, COQ3, SCG5-AS1, AC079031.2, LOC124901526, AC010974.1, LOC105377205, RSAD1, ENSG00000238013,
LSAMP, EIF4EBP1, RPAP1, AL050403.2, ENSG00000224427, IGSF9B, U4, LAMTOR4, IL6ST-DT, TMEM52B, ZNF556, FTLP8, DPY19L4, DDX19B, RNA5SP283, RPL7AP10, LINC01072, ATP1B1, GLYATL1-AS1, ST13P20, GNLY, OR5B3, SMOC2, AC134772.1, LOC107986768,
ENSG00000204183, RNU6-1068P, ZNF101P2, ZNF551, ENSG00000256963, RNU2-63P, RNA5SP123, LOC105372558, MGRN1, SMDT1, C5AR2, MIR6798, CD46, SPINT1-AS1, AP003064.1, PLSCR1, NFE4, NUDCD2, AL160163.1, LINC02253, MICU2, FGFRL1, PPP1R26P1, PEAR1, GDF15,
SLC35F5, PMPCA, ENSG00000261190, ENSG00000278875, IL9RP2, AP003351.1, ENSG00000265916, ENSG00000267765, RPL18P4, BEX2, RPSAP13, SLC68A2P, ZNF14, LOC100533653, ENSG00000251467, NEXN, LOC100419073, SLC66A1LP, RN7SL443P, ENSG00000239881, LINC00106, PTPRT-AS1, HIF1AN, AC009996.1, OR2AI1P,
SPATA7, ENSG00000276828, AC139100.2, TMEM53, PRKCA, DNAJC9, ENSG00000229820, MIR596, ENSG00000279339, RPL3P6, PRPF40A, AL355537.1, ENSG00000267599, GOLGA8R, ENSG00000281501, AC100778.2, AC008667.4, PAG1, ENSG00000255513, RPL23AP37, AL355490.2, ENSG00000273030, ENSG00000264031, CHRD, BNIP3P10,
STEAP2, CXCR6, DTX2, MIR4669, EXOSC2, AC096734.1, NUDT13, PRNT, ARHGEF16, AC005746.3, SCAP, TMEM161B-DT, RNU5F-8P, AC104794.2, ADCY4, OR10R3P, ANKAR, ENSG00000224430, CCRL2, ENSG00000254680, KRTAP2-1, RNU6-198P, ENSG00000270750, ARHGEF15, POPDC2,
LOC100131441, CREB1, CCDC200, ENSG00000237193, TSHZ1, AC068058.1, TXNRD1-AS1, DOP1B, NAT10, CYBC1, LINC01290, ACTG1P25, RPL26P30, AP003498.1, ENSG00000236969, RECQL5, ENSG00000220256, DHRS7C, MIR199A1, ENSG00000259279, AL390816.2, ASB16-AS1, LOC101928565, AC007496.1, ENSG00000235043,
NMRK2, PDP1, RPS11P4, ENSG00000235083, SAE1, NCDN, IRGC, RPL19P17, KRT12, ENSG00000280057, HIPK4, ENSG00000261884, ERI3, AMN, SARNP, HES3, CYLD, TSHZ2, CAPN1-AS1, ENSG00000178458, ENSG00000268267, EIF4A2P5, ENSG00000239941, CATSPER1, MIR3137,
SLC6A13, CHRNA2, AC106886.3, VPS33B, PNRC1-DT, AC007378.1, ENSG00000274121, ENSG00000282306, AC023421.1, AC107396.1, RPL23A, ENSG00000257985, AC023389.1, ENSG00000255663, ENSG00000228901, LOC101927551, RNU6-1310P, ENSG00000226604, ENSG00000233778, RNU4-18P, UPK1B, SDHAP3, SNORA48B, AC139530.1, LINC01139,
LINC02260, ENSG00000233806, BUD13-DT, ADAMTS1, EEF1B2P7, UFD1, ENSG00000204055, METTL2B, HMGB3P22, SMC6, SEMA3C, LOC101928335, ENSG00000250891, ENSG00000250264, RNU6-600P, MIR4519, ENSG00000176510, POLR2J3-UPK3BL2, SVIL, LOC100422418, SMIM10L1, ABCF2, AC094105.1, ENSG00000277192, RPS4XP14,
SLIT3, ENSG00000223797, ENSG00000258026, LINC01893, AL136164.4, WDR36, RN7SL657P, LINC01414, LOC124900450, ENSG00000253954, ENSG00000259370, MAP3K11, AL365203.2, CASC9, MS4A6E, SLC25A53, LGI1, AC021146.12, OSBPL5, ENSG00000249679, FOXI3, AC239727.1, MIR200A, SERTAD4, FAM162B,
ENSG00000279304, TPP2, MAN2B2, PRTN3, ENSG00000231613, MIR520B, AC015908.4, RNU6-315P, SAAL1, KRTAP4-3, RNU4-16P, RNU6-7, FAM193B, SORBS1, PIP4K2A, SZRD1, SGSM3, PAX7, ENSG00000230533, AC209154.1, PPA2, ENSG00000223455, ENSG00000233818, ENSG00000260317, LINC01490,
ENSG00000233963, LIPC-AS1, AC015987.1, ENSG00000259353, SMG8, RNU6-943P, LOC100288097, RN7SL444P, PHTF1, ABCC4, ADGRE3, BIK, CTHRC1, ENSG00000215221, TMEM26, AC009309.1, ENSG00000181135, LINC01247, LOC124900448, ENSG00000266906, SPACA6, ENSG00000232903, CDC16, SLC25A5-AS1, AL357172.1,
ADCY6, ENSG00000200084, EEF1D, MIR6813, ENSG00000265743, PDGFC, EZR-AS1, PHOX2B-AS1, SPAG5, ENSG00000233583, ENSG00000236180, ORC1, MAGIX, ENSG00000254348, SGSH, ENSG00000258810, ENSG00000279441, SLC38A5, ENSG00000255568, ATG4C, COPS5, LINC00240, ZNF212, AL355310.3, OR8B12,
ENSG00000259564, RITA1, RGS17, PCSK6-AS1, SLC22A31, CDK20, AC087190.1, IFT74, ENSG00000225712, HSPB9, ETAA1, EPHA10, ENSG00000253919, ENSG00000279296, LINC01985, RPL3P8, ACTL8, DDR2, ENSG00000276057, AC008627.1, SNORA3A, ENSG00000234964, RPL9P32, ENSG00000236703, ENSG00000266486,
BAIAP2-DT, MCEE, MTND4P8, H3C5P, ENSG00000234026, ARPC1AP1, SCARNA13, AF129408.1, LOC105369147, ENSG00000277967, NPPA-AS1, ENSG00000269403, METTL15, MTND4LP16, LINC01204, ENSG00000198658, TMEM229A, ENSG00000244510, AIFM3, ENSG00000250458, NR0B2, CYP4X1, ENSG00000241228, LOC100419615, CLEC6A,
PRAF2, LINC00636, AP003100.1, HERPUD2-AS1, ENSG00000229716, LPAL2, LRRD1, AL121985.1, ENSG00000248092, ENSG00000224786, LDB1, GAL3ST3, RN7SL98P, LINC01582, TLR6, ENSG00000248846, TSGA10, MYL10, LAMC1, ENSG00000260657, DTX4, SPICE1, USP30, DDX21, ZNF844,
ZNF770, LINGO1-AS1, TNFAIP6, ITGB3, AC011473.3, LINC03021, ENSG00000263146, COX4I1, HOXD1, TRDN, ENSG00000251159, AARD, MIR7974, RNU6-31P, CR392039.4, L3MBTL1, IGKV2-30, ENSG00000273389, PLEKHA7, REG1A, FAM117B, JAKMIP3, THADA, ENSG00000280959, SERPINA13P,
ENSG00000216523, IRAK3, ENSG00000226338, PRRT2, ENSG00000279678, ENSG00000253364, AP001180.4, KLHL32, ATXN7, ENSG00000265574, TMEM183AP5, AC010320.4, CXXC5, ENSG00000257065, EPHX2, RACGAP1, RNU4ATAC11P, APOOL, RN7SL419P, RN7SL180P, ENSG00000225851, AC037486.1, LOC133332, FALEC, ABCG8,
ENSG00000226819, AC018755.1, AC080013.3, BPGM, ZNF319, ENSG00000235021, AL157378.1, DNAJC3, AP006545.2, ENSG00000231206, ZBTB24-DT, ASTILCS, LOC102724624, RNFT1, STMND1, NSFL1C, SLC26A2, AL353150.1, ENSG00000262870, ASTN2, LSM4, PKP1, LOC105372435, KCNMA1, ENSG00000214825,
MIR6879, COL4A6, RFPL2, FANCD2OS, BIRC6, GRID1-AS2, BTBD19, MIR122HG, MIR4497, NAPSA, MT-ATP6, CIDEC, APOBEC3H, ENSG00000271625, ENSG00000238082, AC004067.1, VAV3-AS1, RSPH6A, IGHV3-32, SLCO5A1-AS1, HADHB, ENSG00000258461, AC023790.2, AC138466.3, AL359091.5,
MYO1F, RPE, MFHAS1, MTLN, ZSWIM8, LOC101927609, BZW1, MARCKS, BMP1, ENSG00000258016, HEPN1, CTB-30L5.1, ENSG00000279043, RBSN, PCSK6, TNRC18, NRN1, LINC01216, ENSG00000197692, SPAM1, ENTPD1, BOD1L1, MIR4537, CIMIP6, FOSL2,
AC135895.1, FKBP5, CEBPA-DT, C17orf114, ENSG00000254562, AC003986.3, H3P41, RN7SL423P, ENSG00000235280, RPL27P12, ENSG00000283198, B4GALT1-AS1, MIR4670, AC007114.2, AP003031.1, NUTM1, PRR35, RNA5SP477, C21orf58, LOC647132, MYCT1, UNKL, ENSG00000243095, ENSG00000276609, LOC644909,
UBE2Q2P7, SHROOM4, RD3L, ENSG00000250634, AL132655.2, GNG3, LINC00960, ENSG00000271698, BAZ2B-AS1, ENSG00000274647, AL512413.1, AC002551.1, AC131159.1, UMODL1, AL033381.1, SLMAP, LOC124906340, ENSG00000241838, PPM1N, PPARG, LINC01805, AC007950.2, AP006621.2, AC006063.1, LOC105379196,
ENSG00000275115, AC079336.1, ARF3, AC080013.4, AC082650.1, RFC3, CCDC158, HSPA6, AC114808.2, ACR, ENSG00000255497, DNAJC6, AC005586.2, SASS6, TRNAU1AP, FSHR, FLNB-AS1, RBBP8, RNU5D-1, RHBG, AC106892.1, AGO2, ENSG00000248480, ENSG00000279546, ENSG00000257941,
OR51B8P, MAP3K12, HLA-E, ENSG00000250455, CYP4F44P, FCRLA, AL360219.1, ENSG00000217801, MIR96, SNAP91, PBDC1, AP001599.1, ARF5, ENSG00000272801, MCFD2-AS1, TM4SF1-AS1, CCND3P1, SDC4, ZNF223, ENSG00000213050, S100A7P1, ENSG00000279539, LOC100420583, DENND2B, AL137230.1,
RNY1P3, AC110285.2, TSSK3, EBF3, ANKRD11-AS2, NPSR1-AS1, SPRY4, RNU2-5P, AC007938.1, COCH, MIR3163, AC009061.1, ENSG00000234548, AC093591.2, NXF3, SPOPL, CEP85L, LINC00863, RBM34, ANKRD23, JAKMIP1, LINC02851, GLYAT, BPESC1, LINC02356,
AC012150.2, LOC102723305, COL6A1, TRBV6-7, POLR3K, AC007620.3, HSPA12B, RNU6-431P, BUD23, SPAG9, ENSG00000258527, AL354861.2, CHST10, ENSG00000231702, SLCO4A1-AS1, KRT18P27, PRIM2, WT1, ENSG00000219039, SMARCE1, C1orf226, RN7SKP44, SNORD105B, KRT18P7, PPHLN1,
VIRMA, TDH-AS1, CPA6, MT-TA, DNASE1L3, ANKRD50, ENSG00000221891, RAD18, ENSG00000254112, DNAJA2-DT, KCNIP2, ENSG00000232608, GPR137C, AC022784.3, MIR128-1, GPATCH8, ENSG00000264970, ENSG00000261823, RPL27P3, ENSG00000279827, LINC01117, RPL36AL, ENSG00000233018, ENSG00000277544, ZNF385A,
RMST, ENSG00000280393, SNORD65, AL133255.1, MRPL19, ENSG00000277907, LOC100420011, PCDHB12, INO80C, RN7SL541P, SLC5A2, MIR149, UBXN11, ZNF10, RPP38-DT, GPR135, ENSG00000260318, FGFBP3-AS1, NOX1, ENSG00000258863, HSPA1B, AC104984.2, OR2J4P, RPLP2, ENSG00000280339,
NDUFC2, ZNF79, PCOTH, RLIMP3, RN7SL791P, FIZ1, ALDH3A2, ENSG00000270069, AC060234.1, RPS2P52, AL353771.1, ENSG00000259688, AVPR1B, CLYBL, MMAB, SLC14A1, ZBED4, NUDT19P5, TAF2, ZNF337, RNA5SP265, UBAP1L, ENSG00000249257, BZW1-AS1, AC010463.2,
AC008871.1, ENSG00000225898, AC145207.1, NPNT, LOC105377489, ENSG00000226864, SFT2D2, AC110760.1, MIR550B2, REPS2, ZBTB33, ENSG00000212541, AC090409.1, ENSG00000234813, ENSG00000246323, GNG2, FPGT, LOC729532, KCNH2, NR1D2, AC068726.1, RPAIN, LINC02276, CLNK, TNFSF12,
AP3B2, RN7SL414P, TSNAX, RPL18P2, AC022001.2, MTND3P13, APOC2, RNU6-1127P, AC245884.10, ENSG00000279821, SEMA5B, GABRR3, ENSG00000223646, RNU1-146P, RNU6-193P, HMBOX1, ENSG00000280274, EEF1DP7, SCGB2A1, ENSG00000228288, GHRL, ENSG00000242759, ENSG00000234192, AC002128.2, ZNF565,
PRPF38B, PLS3, AC006159.2, AL035071.2, ENSG00000235308, AL627230.4, RN7SL20P, ZNF35, MDN1, ENSG00000227706, ENSG00000283557, ENSG00000240793, EEF1A1P45, DBT, SRR, TRPC5, AGBL5, AL513327.3, ZNRF3, AC011468.1, DENND5B, AC006974.1, AC104521.1, IL9RP5, IFIH1,
TTTY15, RN7SL440P, ANKK1, PHETA1, ENSG00000253555, TMCO2, ENSG00000277542, MTCH2, FAM9C, CBLN3, NME6, TRBV5-1, LOC124903423, ENSG00000200304, S100A11, MIR3973, AL357314.1, KRABD2, FMN2, PRDX2, ENSG00000267292, OR7E24, ENSG00000234678, ENSG00000258830, MYL2,
BTBD10P1, GTF2H4, ENSG00000270598, ENSG00000275592, ENSG00000267764, AL033504.1, CWH43, DPY19L3-DT, NLRC4, VSTM1, LOC124900224, DNAJB6P5, ENSG00000228502, ENSG00000268107, SAA1, ENSG00000261459, AL158163.2, ENSG00000259334, PXYLP1, LINC02314, SLC6A14, PTAFR, ENSG00000266718, ENSG00000218672, MCTP2,
AC087633.1, STBD1P1, ENSG00000259642, LOC100419859, RNU6-324P, QTMAN-AS1, GPR4, AC079305.1, ABCC11, FAU, ADGRG1, ENSG00000238755, SDC2, RRP1B, MAFG-AS1, STARD10, AC010997.5, ZNF75A, LINC01563, ENSG00000259984, AC090503.2, AC022154.1, ENSG00000279986, ENSG00000259695, ABCF3,
TRIM11-AS1, SRPK1, SCRN2, F5, MIR129-1, CAMKK1, ZNF718, ENSG00000279590, MESP1, ZBTB44, ENSG00000213560, AC004817.2, RPL14P3, RCCD1, F7, ABCB10, BTG4, RNF113B, SCGB1D4, AC113355.1, MIR3122, ZYX, ARHGAP27, TTC4, DNPEP,
IDI1, UBTD2, MIR6891, MTG2, SPDL1, CDCA5, GRPEL1, AL356859.1, ART3, ENSG00000255892, TXNIP, UGGT1, TICRR, ENSG00000236773, ENSG00000254610, ENSG00000271578, SYCE2, TSPAN15, SLC25A5P5, DTL, SLURP1, SAXO1, AC001226.1, ENSG00000222460, NKX2-3,
LOC101927237, SOAT2, PVRIG, DPP9, KCNK7, MIR106B, ENSG00000275956, FBXW7-AS1, MIR298, AL136298.1, NR3C2, MIR3617, ENSG00000251195, PLSCR5, DEFB133, ZAR1L, ENSG00000236936, MEIG1, ENSG00000205822, RNU6-1147P, PDYN-AS1, MARCHF1, SLC1A5, ENSG00000248511, ENSG00000277599,
AC015849.4, MIR941-2, AL031668.1, SUV39H1, MIR5092, TMEM40, G6PD, RN7SL132P, RNU6-501P, ZNF839P1, GAR1-DT, CRIPTO, AC021785.1, ENSG00000235325, AP4B1, ENSA, ENSG00000215297, CEP83, ENSG00000249293, ENSG00000272282, AL162258.2, KCNK4-CATSPERZ, C6orf58, GDF9, AL137076.1,
GLIPR1L2, KDM6B, ENSG00000234076, SNAPC1, ATE1, AC132825.3, ASXL1, AL136115.1, POLB, MT-TY, AC009806.1, CTSH, LDLRAD4, AL355303.1, MIR3150BHG, MIR4482, ZNF132, SNORD55, ENSG00000214973, ZNF217, ECT2, MYO5C, SERPINB9, ENSG00000246560, ENSG00000253853,
FAM43A, ZNF511-PRAP1, SETX, C10orf62, EGFR, RYR2, MIR9-1, IRF5, ENSG00000216802, ENSG00000260014, FAM228A, AC007849.1, ENSG00000279916, AC027373.1, TMEM191C, AC104695.4, ENSG00000280473, TRBV10-2, CIBAR1-DT, AL592464.1, KCTD4, ZDHHC3, ENSG00000257155, C11orf91, HLA-A,
RNU6-1256P, AMER3, RAB34, LOC105377155, AP001208.1, WDR91, RIBC2, SP110, MIR1225, ATF2, RN7SL362P, AC037450.1, RNU4ATAC, RNU4ATAC6P, BCAN, MIP, RN7SL279P, CDC26, ENSG00000232455, PDHB, AL772337.2, MGAM, XXYLT1-AS2, CRACD, ELFN1-AS1,
BOLA3-DT, ENSG00000273046, AL355310.1, RNU6-23P, ALKBH5, APOL3, ENSG00000261557, PURA, ENSG00000233073, CFAP298-TCP10L, ENSG00000232725, ENSG00000227062, ENSG00000275406, ENSG00000226390, PHF3, ELL3, CEACAMP10, AC025423.4, PAF1, ENSG00000221184, PNMA8A, RPL21P64, GKN1, ENSG00000181741, GLULP1,
CUL4A, LINC00574, RNU6-361P, ENSG00000283138, FOXN3, LINC01980, APOBEC3D, F2RL3, LOC101060067, RGPD8, ATP10A, ENSG00000267418, ENSG00000246889, KRT10, CYP27B1, TBL3, CRADD, AC010451.1, FSTL5, HAS1, TTYH2, TMEM176A, ENSG00000253438, MKRN2, THNSL1,
HOXD11, TRGC2, FSCN3, AC127496.3, SLC2A1-DT, PRKAB2, NTPCR, ENSG00000274396, ARPIN-AP3S2, SSUH2, MT-TS1, GAB4, AC110769.1, ADRA1B, SPATA16, ENSG00000247570, CXCL17, AC005086.2, LNCPRESS1, TBCC, RNA5SP209, PALM, RDH14, AC007349.1, ABCA13,
ENSG00000273844, GMNN, RDH11, ENSG00000232187, AC139100.1, CFAP46, MRPS10P2, PLAC8, KLF17, MGME1, AC007347.1, TOGARAM2, AC016229.2, NAA25, ENSG00000229247, OOSP1P1, NOP35P1, AL159972.1, ENSG00000223599, ENSG00000278802, LINC00445, ENSG00000283367, TLCD1, LINC01833, RN7SL2,
PRRG1, HECTD4, LARP7P2, TP73-AS2, TBC1D3P1-DHX40P1, TRMT2B, AL513185.1, ZNF831, TMEM167B-DT, AL445307.1, RC3H1, MIR4269, ENSG00000230212, SEPTIN1, SNORD114-22, LMAN2, CHIC1, AC095050.1, LINC02377, AC008035.1, AC005944.1, UGT2A3, ENSG00000224128, PGA5, U2SURP,
CA5B, MTIF3, AC104036.1, CRYAB, MIR1-1HG, ENSG00000225046, ENSG00000269749, ENSG00000263368, ENSG00000225900, TAFA1, CORO2B, ITPA, SRP54, ENSG00000233333, ENSG00000267312, RNVU1-3, ATP6V0A1, ENSG00000231027, ENSG00000227945, ITGB4, RNU1-132P, SLC9B1, ENSG00000226859, AL358394.1, RNU7-137P,
PCNX4, LOC729707, ENSG00000227361, TARS3, PHLDA3, MIR3923, ENSG00000231758, SRSF1, UBE2N, LINC02534, AC078929.1, LYPD5, TULP3, TFPI, RASSF8-AS1, AC022034.4, TEKTL1, HVCN1, GRIP2, IMPDH1P10, SLC12A3, CENPK, ENSG00000256311, RPL31P38, SMIM32,
ENSG00000254879, ENSG00000259241, ZUP1, AC078883.2, JOSD2, NRCAM, LINC00304, ZNF580, KLHL9, SCMH1-DT, ENSG00000251624, SUMO3, MIR4466, ZNF510, ENSG00000223495, PRSS23, CDK13, AC004832.5, BBS7, SEPTIN8, ENSG00000271369, HSD11B1-AS1, AC026803.1, LINC00589, TPM4,
SOX11, BTBD9, ENSG00000229751, ANKHD1, ABCC3, MT-TM, ENSG00000228056, MOGS, FGF14-IT1, SNORA70J, RN7SL417P, PRSS3, ENSG00000267662, ENSG00000224967, NCR2, CCR3, CYREN, RBM3, RN7SKP106, TRIM52, ENSG00000260018, HYI-AS1, MIR638, OXLD1, ENSG00000237415,
ZAP70, MYORG, ENSG00000261332, MIR3685, LOC105379699, ENSG00000233733, RN7SKP209, ENSG00000279346, KRT84, AC091588.1, ENSG00000268357, HTR5BP, B4GAT1, ENSG00000250253, AC092807.1, LOC124904965, AL355816.1, ENSG00000273155, FRMD6-AS1, SNORD113-2, RPL7P44, ADAM10, ENSG00000249539, PCSK9, STC1,
ZNF566-AS1, AC090912.1, ENSG00000271474, ENSG00000242598, LINC02761, FAM88B, ENSG00000271264, DLX2, PALM2AKAP2, LOC124903587, ENSG00000255088, CCNG1, RPS2P31, LMOD1, MIR194-1, KRT18P42, MTATP6P22, LY6K, MTND4P23, TTTY14, ENSG00000236012, AL139350.1, MAGI2-AS3, AC009902.3, AC138123.1,
ENSG00000225928, ENSG00000234627, SHISA2, FUNDC1, TXNRD1, AC128687.2, LINC00862, ENSG00000213216, ENSG00000228322, ENSG00000227722, SULT6B1, DNASE2B, MYBPC2, ENSG00000264176, AC018521.3, BTF3, AC117569.1, DARS2, ENSG00000215878, LOC124900265, NUB1, ENSG00000267507, SIGLECL1, IKZF2, ENSG00000261202,
FAF1-AS1, HAUS1, ENSG00000274664, TRAF3IP2-AS1, AKR1B10, IDH1, CGB2, MINCR, LINC00671, LPCAT2BP, AC009145.2, ENSG00000268729, ENSG00000204709, CSE1L, AC034245.1, LHFPL3-AS1, MINDY2, ENSG00000260498, ENSG00000260239, SVEP1, LINC00189, ENSG00000259699, PLA2G12B, ENSG00000236056, FYB1,
EFCAB13, AC068389.1, AC069148.1, ENSG00000231346, ARID3A, AC010536.2, MIR3675, ENSG00000259775, LOC338694, AC079896.1, ENSG00000230690, CDKL4, MIR365A, ENSG00000279010, ABCE1P1, PPP6R2, CTAGE13P, RBPMS-AS1, PCIF1, AC019185.2, ADAT1, MIR1258, ABHD15, ENSG00000269706, ENSG00000237784,
F3, RN7SL41P, ENSG00000271511, C8orf49, LINC01191, KCNJ6, PLD4, ENSG00000271283, HNRNPA1P57, ENSG00000233038, MRGPRG, RAD9A, COQ7-DT, TRBV25OR9-2, L29074.1, CLDN24, SEC14L2, PRKDC, ENSG00000236015, BEST3, MIR548AA2, ENSG00000235420, AC021188.1, METTL5P3, RN7SL192P

Factor: FOXA2 (forkhead box A2)
